Organism: Homo sapiens
Source: miEAA, NPInter mature

microRNAs (12):
- hsa-miR-10a-3p
- hsa-miR-10b-3p
- hsa-miR-132-3p
- hsa-miR-139-3p
- hsa-miR-144-3p
- hsa-miR-186-3p
- hsa-miR-212-5p
- hsa-miR-339-5p
- hsa-miR-379-3p
- hsa-miR-491-3p
- hsa-miR-493-5p
- hsa-miR-582-3p

microRNA set: NONHSAG022005
